# regulation of cardiac muscle contraction by regulation of the release of sequestered calcium ion

Organism: Homo sapiens
Source: miEAA, miRPathDB GO Biological process mature

microRNAs (2):
hsa-miR-196b-5p hsa-miR-1-3p
